PMC1440308__F7
Homo sapiens, Harmonizome dataset PFOCR Pathway Figure Associations 2023

Alternative Th network (Pathway Figure Optical Character Recognition, )

Study: PMC1440308
Link: https://pfocr.wikipathways.org/figures/PMC1440308__F7.html
Set type: pathway

Genes (8):
- ATF2 (activating transcription factor 2)
- CD4 (CD4 molecule)
- GATA3 (GATA binding protein 3)
- IL4R (interleukin 4 receptor)
- ITK (IL2 inducible T cell kinase)
- STAT4 (signal transducer and activator of transcription 4)
- STAT6 (signal transducer and activator of transcription 6)
- TRAF6 (TNF receptor associated factor 6)
